Organism: Mus musculus
Source: Gene Ontology annotations
Aspect: molecular function
Evidence codes: IBA biological aspect of ancestor; IEA electronic annotation; IPI physical interaction; ISO sequence orthology; ISS sequence or structural similarity

Genes annotated directly (6):
- Bicd2 (BICD cargo adaptor 2): enables, IPI with UniProtKB:Q9Y6G9 PMID:25272277; IBA
- Dync1h1: enables, IPI with Dnali1 (has input Dnali1) PMID:16496424; IEA; IBA; ISO
- Dync2h1: enables, IEA; IBA; ISO
- Rab11a (RAB11A, member RAS oncogene family): enables, ISS; IEA; ISO
- Rab11fip3 (RAB11 family interacting protein 3 (class II)): enables, ISS; IEA; ISO
- Rilp (Rab interacting lysosomal protein): enables, IBA; IEA; ISO

Genes annotated directly: enables, IEA; IBA (16):
Dnah9, Dnah1, Dnah10, Dnah12, Dnah14, Dnah6, Dnah11, Dnah2, Dnah17, Dnah7b, Dnah7c, Dnah5, Dnah7a, Dnah8, Dnah3, Dnhd1

Genes annotated directly: enables, IBA (8):
Ccdc88c, Ccdc88b, Hook2, Hook1, Rilpl1, Rilpl2, Hook3, Ccdc88a

GO term: dynein light intermediate chain binding
Binding to a light intermediate chain of the dynein complex.
Identifier: GO:0051959
Parent terms: is a protein binding
